GO term: alpha-beta T cell differentiation
Species: Sus scrofa
Database: Gene Ontology annotations
Description: The process in which a precursor cell type acquires the specialized features of an alpha-beta T cell. An alpha-beta T cell is a T cell that expresses an alpha-beta T cell receptor complex.
Identifier: GO:0046632
Synonyms: alpha-beta T lymphocyte differentiation; alpha-beta T-cell differentiation; alpha-beta T-lymphocyte differentiation
Parent terms: is a T cell differentiation; is a alpha-beta T cell activation
Child terms with annotated genes: NK T cell differentiation (4); alpha-beta T cell lineage commitment (13); beta selection (1); CD4-positive, alpha-beta T cell differentiation (29); CD8-positive, alpha-beta T cell differentiation (3)
Aspect: biological process
Evidence codes: IEA electronic annotation

Genes annotated directly (1):
- ANXA1 (annexin A1): involved in, IEA

Further genes annotated to more specific terms (35):
ASCL2 ATF2 BATF CTSV ENTPD7 EOMES GATA3 GPR183 ICOS IL10 IL12B IL21 IL6 IL6R IRF4 ITK KMT2A LY9 MEN1 MTOR NFKBIZ PDP2 PIK3R1 RHOA RSAD2
SEMA4A SLAMF6 SPN STAT3 TBK1 TBX21 TMEM98 TNFSF8 TOX ZBTB7B
